Organism: Homo sapiens
Source: Harmonizome dataset DGIdb Drug Targets 2026
Set type: drug
Association: protein-drug associations by data aggregation and curation
Measurement: association by data aggregation

Genes (23):
MBNL1, ADRA2A, ADRA2B, ADRA1B, ADRA1D, ADRA2C, ADRB1, ADRA1A, ADRB2, ADRB3, TDP1, BLM, POLH, RECQL, APEX1, DRD1, FEN1, POLI, POLK, MAPT, KDM4A, VDR, EHMT2

Gene list: NOREPINEPHRINE
Link: https://dgidb.org/results?searchType=drug&searchTerms=NOREPINEPHRINE
